Compounds and their targets, DGIdb
Organism: Homo sapiens

ONFASPRODIL: GRIN2B (modulator; GuideToPharmacology)
DEXTRORPHAN: GRIN2C (blocker; GuideToPharmacology)
DEUTERATED DEXTROMETHORPHAN: GRIN3A (TdgClinicalTrial); SIGMAR1 (TdgClinicalTrial)
US9493490, E: GRK2 (TTD)
US9493490, D: GRK2 (TTD)
BDBM50173306: GRK2 (TTD)
US9493490, C: GRK2 (TTD)
US9493490, L: GRK2 (TTD)
CCG258747: GRK2 (inhibitor; GuideToPharmacology)
COMPOUND 1O [PMID: 24210504]: GRK2 (inhibitor; GuideToPharmacology); GRK5 (inhibitor; GuideToPharmacology); MET (inhibitor; GuideToPharmacology)
COMPOUND 101 [PMID: 21596927]: GRK3 (inhibitor; GuideToPharmacology); GRK2 (inhibitor; GuideToPharmacology)
BDBM50173323: GRK5 (TTD)
BDBM50173327: GRK5 (TTD)
BDBM50173330: GRK5 (TTD)
NPS-2390: GRM1 (TTD); CASR (TTD)
(S)-4C3HPG: GRM1 (inhibitor; GuideToPharmacology)
AIDA: GRM1 (inhibitor; GuideToPharmacology); EHMT2 (DTC)
YM298198: GRM1 (modulator; GuideToPharmacology)
[3H]R214127: GRM1 (modulator; GuideToPharmacology)
COMPOUND 23H [PMID: 17929793]: GRM1 (modulator; GuideToPharmacology)
COMPOUND 9N [PMID: 23084894]: GRM1 (modulator; GuideToPharmacology)
COMPOUND 23C [PMID: 17929793]: GRM1 (modulator; GuideToPharmacology)
COMPOUND 11S [PMID: 19433355]: GRM1 (modulator; GuideToPharmacology)
COMPOUND 9A [PMID: 22266036]: GRM1 (modulator; GuideToPharmacology)
A-794278: GRM1 (modulator; GuideToPharmacology)
FTIDC: GRM1 (modulator; GuideToPharmacology)
COMPOUND 2F [PMID: 17532216]: GRM1 (modulator; GuideToPharmacology)
COMPOUND 23E [PMID: 17929793]: GRM1 (modulator; GuideToPharmacology)
CPCCOET: GRM1 (modulator; GuideToPharmacology)
COMPOUND 27 [PMID: 20346665]: GRM1 (modulator; GuideToPharmacology)
VU0469650: GRM1 (modulator; GuideToPharmacology)
COMPOUND 23I [PMID: 17929793]: GRM1 (modulator; GuideToPharmacology)
MK-5435: GRM1 (modulator; GuideToPharmacology)
CFMMC: GRM1 (modulator; GuideToPharmacology)
[11C]MMTP: GRM1 (modulator; GuideToPharmacology)
CFMTI: GRM1 (modulator; GuideToPharmacology)
A-794282: GRM1 (modulator; GuideToPharmacology)
LY456236: GRM1 (modulator; GuideToPharmacology)
LY456066: GRM1 (modulator; GuideToPharmacology)
COMPOUND 24 [PMID: 20346665]: GRM1 (modulator; GuideToPharmacology)
